# myofibrillar myopathy 1

Organism: Rattus norvegicus
Source: Alliance of Genome Resources disease annotations
Evidence codes: IEA electronic annotation

A myofibrillar myopathy that has material basis in heterozygous, homozygous, or compound heterozygous mutation in the desmin gene on chromosome 2q35.

Associated genes (2):
- Des (desmin): marker via orthology, IEA based on DES (Hsa) | implicated via orthology, IEA based on DES (Hsa), Des (Mmu)
- Ldb3 (LIM domain binding 3): implicated via orthology, IEA based on Ldb3 (Mmu)

Identifier: DOID:0080092
Synonyms: arrhythmogenic right ventricular cardiomyopathy 7; arrhythmogenic right ventricular dysplasia, familial, 7; ARVC7; ARVD7; autosomal recessive limb-girdle muscular dystrophy due to desmin deficiency; autosomal recessive limb-girdle muscular dystrophy type 2R
Parent terms: is a arrhythmogenic right ventricular cardiomyopathy; is a autosomal dominant disease; is a myofibrillar myopathy; is a autosomal recessive limb-girdle muscular dystrophy
